Phenotype: abnormal spleen physiology
Species: Mus musculus
Database: Mouse Genome Informatics, Mammalian Phenotype annotations of single-gene genotypes
Description: any functional anomaly of the organ that filters blood and stores red corpuscles and platelets
Identifier: MP:0008737
Parent terms: is a abnormal immune organ physiology
Child terms with annotated genes: abnormal splenocyte physiology (64)

Genes whose perturbation gives this phenotype (8):
- Esr1 (estrogen receptor 1 (alpha)): Esr1<tm1Ksk>/Esr1<tm1Ksk> PMID:14745006
- Foxn1 (forkhead box N1): Foxn1<nu>/Foxn1<nu> PMID:4929778
- Gba1 (glucosylceramidase beta 1): Gba1<tm1Rlp>/Gba1<tm1Rlp> PMID:11994410
- Lig1 (ligase I, DNA, ATP-dependent): Lig1<tm3Dwm>/Lig1<tm3Dwm> PMID:12124343
- Nfe2l2 (nuclear factor, erythroid derived 2, like 2): Nfe2l2<tm1Ywk>/Nfe2l2<tm1Ywk> PMID:15210949
- Setd7 (SET domain containing (lysine methyltransferase) 7): Setd7<tm1Frga>/Setd7<tm1Frga> PMID:18280244; Setd7<tm1Frga>/Setd7<+> PMID:18280244
- Sirt6 (sirtuin 6): Sirt6<tm2.1Cxd>/Sirt6<tm2.1Cxd> PMID:20847051; Sirt6<tm2.2Cxd>/Sirt6<tm2.2Cxd> PMID:20847051
- Slc40a1 (solute carrier family 40 (iron-regulated transporter), member 1): Slc40a1<Pcm>/Slc40a1<+> PMID:15342464

Further genes annotated to more specific terms (62):
Abl1, Akap13, Apex2, Bcl2, Bcl2l11, Bmi1, Braf, Casp9, Cbx2, Ccne1, Ccr2, Ccr4, Cd247, Cd28, Cd99, Cdkn2a, Chi3l1, Crlf2, Csf1, Ctc1, Cx3cr1, Cxcl10, Eef1e1, Ets1, Flg,
H2-Aa, Ibtk, Ifng, Ifngr1, Il13, Il2, Il4, Itfg2, Klf13, Mims2, Mlf1, Mtor, Ncoa3, Nfkb2, Ntan1, Oprm1, Polb, Pomc, Prdm1, Prkcq, Ptpn6, Rcbtb2, Rnf128, Sigirr, Steap3,
Ticam1, Timd4, Tlr2, Tlr7, Tlx1, Tnfrsf9, Tnfsf14, Trp53, Tyk2, Usp4, Vdr, Wt1
